# ZNF213 (zinc finger protein 213)

Organism: Homo sapiens
Source: ChEA3 tissue library, liver
Content: genes co-expressed with the factor in samples of this tissue

Co-expressed genes (300):
NCDN TBC1D10B APC2 PIP5K1C TAF6 WIZ SLC52A2 RNF44 STRN4 ZNF646 KLC2 DCTN1 AXIN1 LIMK1 CACTIN ENTREP3 SCAMP4 AKT1S1 ATF6B ZNF668 PCNX3 SCAF1 DDA1 MED15 TRAF7
MED25 FBRS CUEDC1 CANT1 ZNF142 TAOK2 PPP1R37 FLYWCH1 GMEB2 ZNF598 CLCN7 RAVER1 SLC9A1 MAP3K10 TMEM184B YKT6 RNF40 C19orf47 TBL3 RABEP2 UNKL CCDC97 GSK3A RAB40C SIRT6
RAI1 ZNF865 C1orf159 MINK1 LMNA PHLDA3 CAPN15 ZNF319 PYGO2 ZNF707 BRF1 AP5Z1 HNRNPUL1 NDOR1 CIZ1 ZNF628 PAK4 TSC2 PACS2 SH3BP5L SH3GL1 PTPN23 RPS6KA4 EVI5L VPS37C
MICALL1 ZNF282 SSH3 SF3A2 BBC3 PIAS4 ESS2 PLEC INTS11 PWWP2B PROSER3 CDR2L MIER2 GNB2 U2AF2 DMWD TMEM201 PLCB3 DGCR2 MAP2K7 RHOT2 E4F1 SLC12A9 SETD1A MED22
COLGALT1 ZBTB12 KMT5C BORCS8-MEF2B DGKZ ATP13A1 SBF1 PLOD3 ZNF526 ATXN2L PPDPF ZNF687 SUPT5H PRRC2A TRIM11 FCHSD1 MAU2 PKD1 PLXNA1 DCAF15 IFT140 DLG5 IQCE SAMD4B STK11IP
TELO2 CRTC1 BICRA NOC2L ANKRD52 HCFC1 GTPBP3 SCX CD2BP2 MAP2K2 CHTF18 SMG9 MARK2 TSC22D4 PRKD2 HPS6 HAGHL INTS1 CHPF2 PAQR4 NELFB LRP10 TOR4A MAP7D1 G6PC3
NACC1 NCKAP5L SF3B4 ATP6V0C DYRK1B AJM1 MED26 FBXL18 HMGXB3 BAG6 CORO1B DVL1 SPSB2 DVL2 GOLGA2P7 PPP1R13L PNPLA6 HNRNPUL2-BSCL2 RHBDL1 ZNF335 CSNK1D SH3GLB2 AP4M1 GYS1 SIPA1L3
CHMP1A FAM234A SMPD4 GGN CTB-50L17.10 FBXL19 PIAS3 CIC GTF2IRD1 ZMIZ2 GBA1LP GNB1L HDAC7 VPS18 TFE3 BCL9L CAPNS1 PLBD2 SCRIB DHX34 GLIS2 TBKBP1 DDX49 POLR2A FBF1
MAPK3 TRIM28 MAFG DGKQ ZNF783 PXN UPF1 RTL8C GRN CAPN10 RUSC1 PRMT2IP ZNF777 CCDC78 PDAP1 ABHD16B RPAP1 SLC39A13 ASB6 TIGD5 LZTS2 PKD1P6 MAN1B1 RTL10 GDI1
ARHGAP39 RPUSD1 CCDC71 NUP62 MAP1S MBOAT7 RHBDF1 DNAJC5 ABCC10 PLEKHN1 WDR62 RAB35 ARFGAP1 FLYWCH2 INPP5E DAPK3 HSD17B1 SLC41A3 ZNF579 ABCB9 PLPPR2 KLHL17 TTC7A XRCC3 HSF1
LRRC56 HOMER3 DNM2 TTYH3 AHDC1 TNPO2 ARHGEF18 RPL8 MAF1 CABIN1 PLXNA3 PPP6R1 HGS SPATA2 PIEZO1 PIGT GNA12 BTBD2 ZBTB22 ARHGDIA SMARCA4 ASB16 DVL3 KCTD5 GLI4
PRAG1 PI4KB BSG GTF2F1 SPINDOC SIN3B ISG20L2 RABL6 SNX8 SNX12 GTF3C5 KATNB1 MYPOP CDK16 AGAP3 ACTL10 ZNF500 TNRC18 RPLP1 SNAPC4 DPP3 FBXO41 SGTA MTCL2 TOM1L2
